Organism: Homo sapiens
Source: Alliance of Genome Resources disease annotations
Evidence codes: IAGP association of genotype and phenotype

Associated genes (1):
- GATB (glutamyl-tRNA amidotransferase subunit B): implicated, IAGP

Disease: combined oxidative phosphorylation deficiency 41
A combined oxidative phosphorylation deficiency that has material basis in homozygous or compound heterozygous mutation in the GATB gene on chromosome 4q31.3.
Identifier: DOID:0112119
Synonyms: COXPD41; GATB-RELATED CONDITION
Parent terms: is a autosomal recessive disease; is a combined oxidative phosphorylation deficiency
